porphyrin-containing compound biosynthetic process
Homo sapiens, Gene Ontology annotations

The chemical reactions and pathways resulting in the formation of any member of a large group of derivatives or analogs of porphyrin. Porphyrin consists of a ring of four pyrrole nuclei linked each to the next at their alpha positions through a methine group.

Identifier: GO:0006779
Parent terms: is a porphyrin-containing compound metabolic process; is a tetrapyrrole biosynthetic process
Child terms with annotated genes: uroporphyrinogen III biosynthetic process (2); succinyl-CoA pathway (1); heme biosynthetic process (25)
Aspect: biological process
Evidence codes: IBA biological aspect of ancestor; IDA direct assay; IEA electronic annotation

Genes annotated directly (6):
- HMBS (hydroxymethylbilane synthase): involved in, IEA
- PPOX (protoporphyrinogen oxidase): involved in, IDA PMID:7713909; IEA
- CPOX (coproporphyrinogen oxidase): involved in, IEA
- RSAD1 (radical S-adenosyl methionine domain containing 1): involved in, IEA; IBA
- UROD (uroporphyrinogen decarboxylase): involved in, IEA
- ABCB6 (ATP binding cassette subfamily B member 6 (LAN blood group)): involved in, IDA PMID:17006453

Further genes annotated to more specific terms (22):
ABCB10, ABCB7, ALAD, ALAS1, ALAS2, ALB, ATP5IF1, COX10, COX15, FECH, FLVCR1, FXN, NFE2L1, PGRMC1, SLC25A38, SUCLA2, TMEM14B, TMEM14C, TMEM14DP, TMEM14EP, TSPO, UROS
